# BL9240 (GREB1)

Organism: Homo sapiens
Source: Harmonizome dataset NURSA Protein Complexes
Set type: protein complex
Association: protein-protein complex associations by identification of protein in complex recovered using IP-MS
Measurement: protein complex by immuno-precipitation followed by mass spectrometry

Genes (176):
ABCF1, ACTB, ALYREF, ANXA2, ARCN1, ARF4, ARHGAP29, C12orf43, CCAR2, CCT2, CCT3, CHMP1A, CLTA, CLTC, CNOT9, CORO1C, CPD, CPSF6, CPSF7, CRBN, DCD, DDB1, DDX17, DDX3X, DDX5,
DDX51, DDX56, DHX15, DHX9, DIDO1, DKC1, DNAJA1, DSG1, DSP, DYNC1LI1, EEF1A1, EEF1A2, EEF1G, EIF2S1, EIF4A2, EWSR1, FHL3, FKBP15, FLNA, FLNB, FUS, GALNTL6, GAPDH, GAR1, GREB1,
GTF2H2C_2, GTF2I, HCFC1, HCFC2, HNRNPA0, HNRNPA1, HNRNPA2B1, HNRNPA3, HNRNPF, HNRNPH2, HNRNPK, HNRNPL, HNRNPM, HNRNPU, HOMER3, HRNR, HSD17B4, HSP90AA1, HSP90AB1, HSPA1A, HSPA1L, HSPA5, HSPA6, HSPA8, HSPB1,
ILF2, KIAA1958, KPNA1, LIG3, LMNA, MARK1, MVP, MYL6B, NAT10, NHP2, NOLC1, NONO, NOP56, NOP58, NPM1, NUDT21, PARP1, PCBP1, PCBP2, PCMT1, PCMTD1, PCMTD2, POLDIP3, POLR1B, POLR1C,
POLR1E, POLR2E, PPP1CB, PRDX1, PRDX4, PRDX6, PRPF19, PRPF4, PRPF8, PSMC5, PTBP2, RAB8B, RAVER1, RBM15, RBMX, RFC2, RFC3, RFC4, RFC5, RPL7, RPLP0, RPS14, RPS3, RPS4X, RRN3,
SCAF4, SEC13, SEC16A, SEPTIN11, SEPTIN6, SEPTIN7, SEPTIN9, SF3B3, SFPQ, SH3GL1, SLX9, SMARCC1, SNRNP200, SNRNP40, SNRPA1, SNRPB, SNRPD3, SNRPF, SNU13, SPACA7, SPATS2L, SPTAN1, SRP9, SYNCRIP, TARDBP,
TBL3, TCOF1, TOP1, TOP2A, TOP2B, TRIM21, TTLL12, TUBA1B, TUBA3E, TUBB, TUBB2A, TUBB3, TUBB4B, TUBB6, U2AF1, UAP1L1, UBC, UBQLN4, UTP18, WAC, WDR43, WDR81, WDR91, XRCC1, XRCC5,
ZYX
